# HP_DECREASED_FACIAL_EXPRESSION

Organism: Homo sapiens
Source: MSigDB 2026.2.Hs, Human Phenotype Ontology

Decreased facial expression. A reduced degree of voluntary and involuntary facial movements involved in responded to others or expressing emotions. [https://orcid.org/0000-0002-0736-9199]

Members (168):
DUX4L1, MED16, KLHL41, UBE3A, SLC52A3, NOTCH2NLC, MYMX, SLC6A9, CCDC174, SMCHD1, HSPG2, PIK3CD, DST, PAN2, HOXB1, SELENON, RRM2B, SLC9A7, ADH1C, ATP6V1A, PTRHD1, PRDX3, EIF4G1, PODXL, CC2D1A,
MEG3, PLXND1, UFC1, ATP6AP2, TPM3, FRG1, UBA1, ACTA1, PAX6, SLC16A2, TANGO2, ABCD3, TXNL4A, KCNK3, SLC6A8, FTL, PDGFB, LAMA2, SNCA, RIPK4, DNAJC13, DOT1L, ATP1A3, GOSR2, TRIM32,
TBP, POMT2, NEB, MT-TT, SYNJ1, SGCB, DNA2, NEUROG1, RRP12, PLA2G6, ATXN8OS, RNU2-2, PURA, TBCK, EIF2AK2, REV3L, NUTM2B-AS1, FKTN, ATXN2, GMPPB, ITGA7, DCTN1, SLC18A2, JAM2, DDHD2,
MAP3K20, DMXL2, MYL2, PABPN1, PPFIA3, PIGA, VPS41, MYORG, RRM1, NR4A2, RILPL1, ITPR1, TOP3A, BCL11B, DLK1, POMT1, PLAA, HACD1, CERT1, FMR1, TPM2, KCNJ6, CNTNAP1, KCNK9, STAC3,
VPS35, HLA-DQB1, MYH2, TK2, TNNT1, ATP13A2, SNCAIP, SCYL2, MYH7, MRE11, CRELD1, SPTBN4, COL25A1, XPR1, WARS2, PDGFRB, ASXL3, TECPR2, MYH3, LARGE1, MAPT, PANK2, SPR, RTL1, TAFAZZIN,
MYL1, TWNK, TNPO2, RYR1, KNSTRN, PTRH2, POLG, FKRP, LRRK2, LRP12, DUX4, DNMT3B, UBA5, DPM2, KCNH1, ATP7A, GLE1, SLC6A3, SLC25A4, NAA60, FA2H, PIEZO2, ERGIC1, PYROXD1, FBXO7,
SLC39A14, GBA1, TH, GIPC1, ATXN3, POLG2, ATCAY, PRNP, CLTC, CMPK2, SLC30A10, MSTO1, DNAJC6, VAMP1, GFM2, SLC20A2, EBF3, GIGYF2

Exact source: HP:0004673
